# 18160667-TableS2

Organism: Homo sapiens
Source: Harmonizome dataset GeneSigDB Published Gene Signatures
Set type: PubMedID
Association: gene-PubMedID associations by PubMedID of publication reporting gene signature
Measurement: association by data aggregation

Genes (37):
- TNFSF13 (TNF superfamily member 13)
- PRDX2 (peroxiredoxin 2)
- ISG20 (interferon stimulated exonuclease gene 20)
- MAP7 (microtubule associated protein 7)
- CXCR4 (C-X-C motif chemokine receptor 4)
- HSPA6 (heat shock protein family A (Hsp70) member 6)
- RGS1 (regulator of G protein signaling 1)
- TNFRSF17 (TNF receptor superfamily member 17)
- ANGPT1 (angiopoietin 1)
- GPR171 (G protein-coupled receptor 171)
- RASGRP1 (RAS guanyl releasing protein 1)
- DHPS (deoxyhypusine synthase)
- TBXAS1 (thromboxane A synthase 1)
- AIF1 (allograft inflammatory factor 1)
- IGLC2 (immunoglobulin lambda constant 2)
- CD3D (CD3 delta subunit of T-cell receptor complex)
- PPM1F (protein phosphatase, Mg2+/Mn2+ dependent 1F)
- IGHA1 (immunoglobulin heavy constant alpha 1)
- PDE4DIP (phosphodiesterase 4D interacting protein)
- STAB1 (stabilin 1)
- TRAT1 (T cell receptor associated transmembrane adaptor 1)
- LTB (lymphotoxin beta)
- PYGL (glycogen phosphorylase L)
- ICOS (inducible T cell costimulator)
- C3AR1 (complement C3a receptor 1)
- CCR7 (C-C motif chemokine receptor 7)
- MEIS1 (Meis homeobox 1)
- HCK (HCK proto-oncogene, Src family tyrosine kinase)
- HLA-DRA (major histocompatibility complex, class II, DR alpha)
- GZMA (granzyme A)
- RTN1 (reticulon 1)
- IGLL5 (immunoglobulin lambda like polypeptide 5)
- CTSE (cathepsin E)
- IGLL3P (immunoglobulin lambda like polypeptide 3, pseudogene)
- PTPN6 (protein tyrosine phosphatase non-receptor type 6)
- GZMH (granzyme H)
- ARHGAP22 (Rho GTPase activating protein 22)

Study: PMID:18160667
Link: http://genesigdb.org/genesigdb/signaturedetail.jsp?signatureId=18160667-TableS2
